Organism: Mus musculus
Source: miEAA, GO Annotations indirect mature

microRNAs (34):
- mmu-miR-124-3p
- mmu-miR-143-3p
- mmu-miR-145a-5p
- mmu-miR-148a-3p
- mmu-miR-148b-3p
- mmu-miR-149-5p
- mmu-miR-152-3p
- mmu-miR-15a-5p
- mmu-miR-181a-5p
- mmu-miR-1894-5p
- mmu-miR-1904
- mmu-miR-1960
- mmu-miR-223-3p
- mmu-miR-26a-5p
- mmu-miR-3098-3p
- mmu-miR-3105-5p
- mmu-miR-320-3p
- mmu-miR-324-3p
- mmu-miR-329-3p
- mmu-miR-335-3p
- mmu-miR-34b-5p
- mmu-miR-362-3p
- mmu-miR-425-5p
- mmu-miR-466d-5p
- mmu-miR-466i-5p
- mmu-miR-466k
- mmu-miR-466l-5p
- mmu-miR-541-5p
- mmu-miR-544-3p
- mmu-miR-677-5p
- mmu-miR-712-5p
- mmu-miR-741-3p
- mmu-miR-7b-5p
- mmu-miR-9-5p

microRNA set: regulation of release of sequestered calcium ion into cytosol (GO:0051279)
